# Paranasal Sinus Diseases

Organism: Homo sapiens
Source: Enrichr library DisGeNET
Set type: genes associated with a disease
Resource: https://www.disgenet.org

Genes (43):
- ADA (adenosine deaminase)
- ATM (ATM serine/threonine kinase)
- BLM (BLM RecQ like helicase)
- BLNK (B cell linker)
- BTK (Bruton tyrosine kinase)
- CCDC40 (coiled-coil domain 40 molecular ruler complex subunit)
- CD79A (CD79a molecule)
- CD79B (CD79b molecule)
- CFAP298 (cilia and flagella associated protein 298)
- CTLA4 (cytotoxic T-lymphocyte associated protein 4)
- CYBA (cytochrome b-245 alpha chain)
- CYBB (cytochrome b-245 beta chain)
- DNAAF1 (dynein axonemal assembly factor 1)
- DNAAF3 (dynein axonemal assembly factor 3)
- DNAAF4 (dynein axonemal assembly factor 4)
- DNAI1 (dynein axonemal intermediate chain 1)
- DNMT3B (DNA methyltransferase 3 beta)
- DRC1 (dynein regulatory complex subunit 1)
- DRC2 (dynein regulatory complex subunit 2)
- FCGR3A (Fc gamma receptor IIIa)
- FMR1 (fragile X messenger ribonucleoprotein 1)
- HLA-DPB1 (major histocompatibility complex, class II, DP beta 1)
- IGHM (immunoglobulin heavy constant mu)
- IGLL1 (immunoglobulin lambda like polypeptide 1)
- IL2RG (interleukin 2 receptor subunit gamma)
- LRRC8A (leucine rich repeat containing 8 VRAC subunit A)
- NBN (nibrin)
- NCF1 (neutrophil cytosolic factor 1)
- NCF2 (neutrophil cytosolic factor 2)
- NCF4 (neutrophil cytosolic factor 4)
- NME8 (NME/NM23 family member 8)
- ODAD2 (outer dynein arm docking complex subunit 2)
- PIK3R1 (phosphoinositide-3-kinase regulatory subunit 1)
- PNP (purine nucleoside phosphorylase)
- PRTN3 (proteinase 3)
- PTPN22 (protein tyrosine phosphatase non-receptor type 22)
- RSPH1 (radial spoke head component 1)
- RUNX2 (RUNX family transcription factor 2)
- SPAG1 (sperm associated antigen 1)
- TCF3 (transcription factor 3)
- WAS (WASP actin nucleation promoting factor)
- WIPF1 (WAS/WASL interacting protein family member 1)
- ZMYND10 (zinc finger MYND-type containing 10)
